UFM1 activating enzyme activity
Arabidopsis thaliana, Gene Ontology annotations

Catalysis of the activation of the small ubiquitin-related modifier UFM1, through the formation of an ATP-dependent high-energy thiolester bond.

Identifier: GO:0071566
Parent terms: is a ubiquitin-like modifier activating enzyme activity
Aspect: molecular function
Evidence codes: IBA biological aspect of ancestor

Genes annotated directly (1):
- AT1G05350 (NAD(P)-binding Rossmann-fold superfamily protein): enables, IBA
